Gene set: Pulmonary Emphysema
Species: Homo sapiens
Database: Harmonizome dataset HuGE Navigator Gene-Phenotype Associations
Set type: phenotype
Association: gene-phenotype associations by automated GWAS curation
Measurement: genetic association by text-mining

Genes (46):
- TGFBR3 (transforming growth factor beta receptor 3)
- LTA (lymphotoxin alpha)
- EPHX1 (epoxide hydrolase 1)
- SERPINA3 (serpin family A member 3)
- CYP2A6 (cytochrome P450 family 2 subfamily A member 6)
- TNFRSF1A (TNF receptor superfamily member 1A)
- MMP1 (matrix metallopeptidase 1)
- MMP9 (matrix metallopeptidase 9)
- BICD1 (BICD cargo adaptor 1)
- VWA8 (von Willebrand factor A domain containing 8)
- NAT2 (N-acetyltransferase 2)
- IFNG (interferon gamma)
- MMP12 (matrix metallopeptidase 12)
- MAN2B1 (mannosidase alpha class 2B member 1)
- SOD3 (superoxide dismutase 3)
- CHRNA5 (cholinergic receptor nicotinic alpha 5 subunit)
- HMOX1 (heme oxygenase 1)
- FUT8 (fucosyltransferase 8)
- CCL5 (C-C motif chemokine ligand 5)
- SFTPC (surfactant protein C)
- SNRPF (small nuclear ribonucleoprotein polypeptide F)
- SERPINA1 (serpin family A member 1)
- TNF (tumor necrosis factor)
- GSTT1 (glutathione S-transferase theta 1)
- SFTPB (surfactant protein B)
- CYP2A
- ATP6V1D (ATPase H+ transporting V1 subunit D)
- GSTP1 (glutathione S-transferase pi 1)
- PPT2 (palmitoyl-protein thioesterase 2)
- HYKK (hydroxylysine kinase)
- SFTPA2 (surfactant protein A2)
- MGAT5B (alpha-1,6-mannosylglycoprotein 6-beta-N-acetylglucosaminyltransferase B)
- TGFB2 (transforming growth factor beta 2)
- CYP1A1 (cytochrome P450 family 1 subfamily A member 1)
- IREB2 (iron responsive element binding protein 2)
- MAN1C1 (mannosidase alpha class 1C member 1)
- CYP2E1 (cytochrome P450 family 2 subfamily E member 1)
- DHX15 (DEAH-box helicase 15)
- TNFRSF1B (TNF receptor superfamily member 1B)
- TGFB1 (transforming growth factor beta 1)
- GSTM3 (glutathione S-transferase mu 3)
- GSTM1 (glutathione S-transferase mu 1)
- MYO1D (myosin ID)
- SERPINE2 (serpin family E member 2)
- MPO (myeloperoxidase)
- CHRNA3 (cholinergic receptor nicotinic alpha 3 subunit)
